T cell tolerance induction
Homo sapiens, Gene Ontology annotations

A process involving any mechanism for tolerance induction in T cells.

Identifier: GO:0002517
Synonyms: T lymphocyte tolerance induction; T-cell tolerance induction; T-lymphocyte tolerance induction
Parent terms: is a tolerance induction
Child terms with annotated genes: peripheral T cell tolerance induction (1)
Aspect: biological process
Evidence codes: IBA biological aspect of ancestor

Genes annotated directly (1):
- ICOS (inducible T cell costimulator): involved in, IBA

Further genes annotated to more specific terms (1):
AIRE
